GO term: cyclic pyranopterin monophosphate synthase activity
Species: Drosophila melanogaster
Database: Gene Ontology annotations
Description: Catalysis of the reaction: (8S)-3',8-cyclo-7,8-dihydroguanosine 5'-triphosphate = cyclic pyranopterin phosphate + diphosphate.
Identifier: GO:0061799
Parent terms: is a phosphorus-oxygen lyase activity
Aspect: molecular function
Evidence codes: IBA biological aspect of ancestor; IEA electronic annotation; ISS sequence or structural similarity

Genes annotated directly (1):
- Mocs1 (Molybdenum cofactor synthesis 1): enables, IEA; ISS; IBA
